# PA-TU-8988T

Organism: Homo sapiens
Source: Harmonizome dataset Sanger Dependency Map Cancer Cell Line Proteomics
Set type: cell line
Association: gene-cell line associations by differential expression of genes across cell lines
Measurement: protein expression by mass spectrometry

cell line derived from Pancreatic Carcinoma Metastasis (Cell Model Passports, SIDM00453)

Higher abundance (100):
ACTL8 ACTN2 ADGRG1 ADI1 AKR7A3 ALAS1 APPL1 ARL2BP ARPC1A BZW1 CASP3 CASP6 CBX1 CCNB1 CDK1 CHMP1A CHMP2B CHMP4C CHORDC1 CIT COTL1 CPNE3 CSNK2A2 CTPS1 DCTD
DNAJA2 DNAJC21 DYSF ELAC2 ENTPD8 FANCA FASTKD1 FHL1 FLII FTO G3BP1 GPI GRB7 HMGCS2 HSP90AA1 HSPA13 KCP KPNB1 LDHA LDHAL6B LOC101928236 LRRC20 MAP7D3 MCRIP2 MKRN2
NAE1 NCAPG NDC80 NFAT5 NFATC2 NPEPPS NSUN2 NUDCD1 PAK4 PDCD5 PDCD6 PDCD6IP PDE12 PI4K2A PM20D2 POLR1G PPME1 PRMT3 PROSER2 PSAT1 PSMD2 PXN RABGGTB REXO2 RFC2
RGS10 RIC8A RNF181 SDHA SIPA1L3 SLC7A1 SMC2 SMC4 SMCHD1 SMS TBC1D5 TPD52L2 TRIO TRIP13 TUBA1C TUBB6 UAP1 UBE2C USP10 VPS29 VPS33B VPS35 VPS4A XPNPEP3 ZNF185

Lower abundance (95):
- ABHD16A (abhydrolase domain containing 16A, phospholipase)
- ACOX1 (acyl-CoA oxidase 1)
- ALDH16A1 (aldehyde dehydrogenase 16 family member A1)
- APOOL (apolipoprotein O like)
- APTX (aprataxin)
- ATAD5 (ATPase family AAA domain containing 5)
- ATP6V0A1 (ATPase H+ transporting V0 subunit a1)
- BASP1 (brain abundant membrane attached signal protein 1)
- BLOC1S6 (biogenesis of lysosomal organelles complex 1 subunit 6)
- C1orf35 (chromosome 1 open reading frame 35)
- CADM1 (cell adhesion molecule 1)
- CADM4 (cell adhesion molecule 4)
- CANT1 (calcium activated nucleotidase 1)
- CAV1 (caveolin 1)
- CDCA7L (cell division cycle associated 7 like)
- CDK5 (cyclin dependent kinase 5)
- CDKN2C (cyclin dependent kinase inhibitor 2C)
- CEP41 (centrosomal protein 41)
- CHMP6 (charged multivesicular body protein 6)
- CLCN7 (Cl-/H+ antiporter 7)
- CLIC3 (CLIC family member 3)
- CMYA5 (cardiomyopathy associated 5)
- CNTLN (centlein)
- COQ7 (coenzyme Q7, hydroxylase)
- CPT2 (carnitine palmitoyltransferase 2)
- CRAT (carnitine O-acetyltransferase)
- CYB5R2 (cytochrome b5 reductase 2)
- DBT (dihydrolipoamide branched chain transacylase E2)
- DERL2 (derlin 2)
- DMAP1 (DNA methyltransferase 1 associated protein 1)
- DSC2 (desmocollin 2)
- DUSP11 (dual specificity phosphatase 11)
- EPCAM (epithelial cell adhesion molecule)
- EPHB4 (EPH receptor B4)
- GALNT7 (polypeptide N-acetylgalactosaminyltransferase 7)
- GDAP1 (ganglioside induced differentiation associated protein 1)
- GFPT2 (glutamine--fructose-6-phosphate transaminase 2)
- GNAO1 (G protein subunit alpha o1)
- GULP1 (GULP PTB domain containing engulfment adaptor 1)
- HDDC3 (HD domain containing 3)
- HIP1 (huntingtin interacting protein 1)
- KIAA1549 (KIAA1549)
- KRAS (KRas proto-oncogene, GTPase)
- KRT84 (keratin 84)
- LAMTOR3 (late endosomal/lysosomal adaptor, MAPK and MTOR activator 3)
- LAPTM5 (lysosomal protein transmembrane 5)
- LCP2 (lymphocyte cytosolic protein 2)
- MIEF1 (mitochondrial elongation factor 1)
- MORC2 (MORC family CW-type zinc finger 2)
- MTFMT (mitochondrial methionyl-tRNA formyltransferase)
- MTG2 (mitochondrial ribosome associated GTPase 2)
- MTHFD1L (methylenetetrahydrofolate dehydrogenase (NADP+ dependent) 1 like)
- MTX3 (metaxin 3)
- MVB12B (multivesicular body subunit 12B)
- NHLRC3 (NHL repeat containing 3)
- NKRF (NFKB repressing factor)
- NUDT8 (nudix hydrolase 8)
- OA25
- PCDHB4 (protocadherin beta 4)
- PLEKHA1 (pleckstrin homology domain containing A1)
- PNKD (PNKD metallo-beta-lactamase domain containing)
- RALY (RALY heterogeneous nuclear ribonucleoprotein)
- RALYL (RALY RNA binding protein like)
- RHOB (ras homolog family member B)
- RSAD1 (radical S-adenosyl methionine domain containing 1)
- SAR1B (secretion associated Ras related GTPase 1B)
- SEC23B (SEC23 homolog B, COPII component)
- SIAE (sialic acid acetylesterase)
- SIRPG (signal regulatory protein gamma)
- SIVA1 (SIVA1 apoptosis inducing factor)
- SLC12A9 (solute carrier family 12 member 9)
- SLC30A9 (solute carrier family 30 member 9)
- SPNS1 (SPNS lysolipid transporter 1, lysophospholipid)
- STIM2 (stromal interaction molecule 2)
- STX10 (syntaxin 10)
- STX2 (syntaxin 2)
- SUDS3 (SIN3A corepressor complex component SDS3)
- SURF4 (surfeit 4)
- SYNM (synemin)
- TAF6 (TATA-box binding protein associated factor 6)
- TBC1D1 (TBC1 domain family member 1)
- TBL2 (transducin beta like 2)
- TECR (trans-2,3-enoyl-CoA reductase)
- TFAP2A (transcription factor AP-2 alpha)
- TMEM179B (transmembrane protein 179B)
- TMX2 (thioredoxin related transmembrane protein 2)
- TOPBP1 (DNA topoisomerase II binding protein 1)
- TOR3A (torsin family 3 member A)
- TRMT1 (tRNA methyltransferase 1)
- TSC22D4 (TSC22 domain family member 4)
- TSPYL5 (TSPY like 5)
- VTI1A (vesicle transport through interaction with t-SNAREs 1A)
- ZKSCAN2 (zinc finger with KRAB and SCAN domains 2)
- ZNF219 (zinc finger protein 219)
- ZNF292 (zinc finger protein 292)

Link: https://cellmodelpassports.sanger.ac.uk/passports/SIDM00453
